# fetal alcohol spectrum disorder

Organism: Rattus norvegicus
Source: Alliance of Genome Resources disease annotations
Evidence codes: IDA direct assay; IEA electronic annotation; IEP expression pattern; IMP mutant phenotype

A specific developmental disorder and physical disorder that is characterized by physical, behavioral and learning birth defects resulting from maternal ingestion of alcohol during pregnancy.

Associated genes (38):
- Avp (arginine vasopressin): marker, IEP PMID:15142835
- C3 (complement C3): marker, IEP PMID:30657461
- C5 (complement C5): marker, IEP PMID:30657461
- Crhr1 (corticotropin releasing hormone receptor 1): marker, IEP PMID:29251811
- Dio3 (iodothyronine deiodinase 3): marker, IEP PMID:23763370
- Dnmt1 (DNA methyltransferase 1): marker, IEP PMID:26509893
- Dnmt3b (DNA methyltransferase 3 beta): marker, IEP PMID:26509893
- Drd2 (dopamine receptor D2): implicated, IDA PMID:26509893 | marker, IEP PMID:28710248
- Ehmt2 (euchromatic histone lysine methyltransferase 2): marker, IEP PMID:26509893
- Gabrb3 (gamma-aminobutyric acid type A receptor subunit beta 3): marker, IEP PMID:23763370
- Gabrg2 (gamma-aminobutyric acid type A receptor subunit gamma 2): marker, IEP PMID:18514412
- Grin2b (glutamate ionotropic receptor NMDA type subunit 2B): implicated, IMP PMID:22037411 | marker, IEP PMID:23763370
- Hdac2 (histone deacetylase 2): marker, IEP PMID:26509893
- Hdac4 (histone deacetylase 4): marker, IEP PMID:26509893
- Hsd11b2 (hydroxysteroid 11-beta dehydrogenase 2): marker, IEP PMID:26342748
- Igf1 (insulin-like growth factor 1): marker, IEP PMID:16909201
- Igf1r (insulin-like growth factor 1 receptor): marker, IEP PMID:16909201
- Mat2a (methionine adenosyltransferase 2A): marker, IEP PMID:26180184
- Mecp2 (methyl CpG binding protein 2): marker, IEP PMID:26509893; IEP PMID:23763370
- Mir326 (microRNA 326): marker, IEP PMID:28710248
- Mir7b (microRNA 7b): marker, IEP PMID:28710248
- Mtr (5-methyltetrahydrofolate-homocysteine methyltransferase): marker, IEP PMID:26180184
- Nr3c2 (nuclear receptor subfamily 3, group C, member 2): marker, IEP PMID:29251811
- Oprk1 (opioid receptor, kappa 1): marker, IEP PMID:29678771
- Oprl1 (opioid related nociceptin receptor 1): marker, IEP PMID:29678771
- Pdyn (prodynorphin): marker, IEP PMID:29678771
- Per2 (period circadian regulator 2): implicated via orthology, IEA based on PER2 (Hsa)
- Pnoc (prepronociceptin): marker, IEP PMID:29678771
- Pomc (proopiomelanocortin): implicated via orthology, IEA based on POMC (Hsa)
- Prl (prolactin): marker, IEP PMID:26509893; IEP PMID:28710248
- Psmb1 (proteasome 20S subunit beta 1): implicated via orthology, IEA based on psmb1 (Dre)
- Psmc6 (proteasome 26S subunit, ATPase 6): implicated via orthology, IEA based on psmc6 (Dre)
- Pten (phosphatase and tensin homolog): marker, IEP PMID:12700235
- Rasgrf1 (RAS protein-specific guanine nucleotide-releasing factor 1): marker, IEP PMID:23763370
- Setd7 (SET domain containing 7, histone lysine methyltransferase): marker, IEP PMID:26509893
- Slc25a12 (solute carrier family 25 member 12): marker, IEP PMID:23763370
- Slc6a4 (solute carrier family 6 member 4): marker, IEP PMID:26180184
- Ube3a (ubiquitin protein ligase E3A): marker, IEP PMID:23763370

Further genes annotated to more specific terms (9):
Slc13a2 Arhgef10 Slc13a5 Rhoa Tmcc2 Tmcc1 Ank3 Rps6ka1 Tmcc3

Identifier: DOID:0050696
Synonyms: FAE (fetal alcohol effects); FASD; fetal alcohol syndrome; growth retardation, facial abnormalities, and central nervous system dysfunction
Parent terms: is a specific developmental disorder; is a alcohol-induced mental disorder; is a Fetal Diseases
Child terms with annotated genes: fetal alcohol syndrome (1); alcohol-related neurodevelopmental disorder (5); alcohol-related birth defects (3)
